soft palate development
Sus scrofa, Gene Ontology annotations

The biological process whose specific outcome is the progression of the soft palate from an initial condition to its mature state. This process begins with the formation of the structure and ends with the mature structure, whatever form that may be including its natural destruction. The soft palate is the posterior portion of the palate extending from the posterior edge of the hard palate.

Identifier: GO:0060023
Synonyms: palatum molle development; velum palatum development
Parent terms: is a animal gross anatomical part developmental process; part of secondary palate development
Aspect: biological process
Evidence codes: IEA electronic annotation; ISS sequence or structural similarity

Genes annotated directly (2):
- FOXE1 (forkhead box E1): involved in, IEA
- SOX11 (SRY-box transcription factor 11): involved in, ISS; IEA
